# ROBO2

Organism: Homo sapiens
Source: miEAA, NPInter mature

microRNAs (55):
hsa-miR-493-3p, hsa-miR-30e-3p, hsa-miR-219a-2-3p, hsa-miR-33b-3p, hsa-miR-25-3p, hsa-miR-1206, hsa-miR-106b-3p, hsa-miR-452-3p, hsa-miR-3170, hsa-miR-616-3p, hsa-miR-493-5p, hsa-miR-30a-3p, hsa-miR-30d-3p, hsa-miR-492, hsa-miR-4676-3p, hsa-miR-1208, hsa-miR-148a-3p, hsa-miR-633, hsa-miR-92b-3p, hsa-miR-511-5p, hsa-miR-4324, hsa-miR-549a-3p, hsa-miR-197-3p, hsa-miR-363-3p, hsa-miR-33a-3p,
hsa-miR-342-3p, hsa-miR-148b-3p, hsa-miR-4325, hsa-miR-363-5p, hsa-miR-2116-3p, hsa-miR-124-3p, hsa-miR-15b-3p, hsa-miR-664a-3p, hsa-miR-1263, hsa-miR-4276, hsa-miR-32-3p, hsa-miR-375-3p, hsa-miR-620, hsa-miR-367-3p, hsa-miR-4284, hsa-miR-125b-2-3p, hsa-miR-582-3p, hsa-miR-4317, hsa-miR-892c-3p, hsa-miR-202-3p, hsa-miR-4277, hsa-miR-22-3p, hsa-miR-384, hsa-miR-643, hsa-miR-92a-1-5p,
hsa-miR-378a-3p, hsa-miR-3168, hsa-miR-1270, hsa-miR-382-5p, hsa-miR-139-3p
